microRNA set: Cul1
Species: Mus musculus
Database: miEAA, miRTarBase mature

microRNAs (2):
- mmu-miR-149-5p
- mmu-miR-362-5p
